# NuRD complex

Organism: Homo sapiens
Source: Enrichr library Jensen COMPARTMENTS
Set type: proteins located in a subcellular compartment
Resource: http://compartments.jensenlab.org/

Genes (12):
CHD3 CHD4 CHD5 CSNK2A1 GATAD2A GATAD2B HDAC1 HDAC2 MBD3 MTA2 RBBP7 SALL2
